Organism: Saccharomyces cerevisiae
Source: YeastEnrichr library GO Biological Process 2018
Set type: genes annotated to a Gene Ontology biological process

Genes (60):
- ABF2 (DNA-binding protein ABF2)
- AEP1 (Aep1p)
- ARG5
- ARP4 (Arp4p)
- ASM4 (FG-nucleoporin ASM4)
- BUD14 (protein phosphatase regulator BUD14)
- CDC123 (cell proliferation protein CDC123)
- CHS5 (Chs5p)
- CRZ1 (DNA-binding transcription factor CRZ1)
- CTR9 (Ctr9p)
- DCC1 (Dcc1p)
- DIA2 (DNA-binding SCF ubiquitin ligase subunit DIA2)
- DOA4 (ubiquitin-specific protease DOA4)
- ECO1 (Eco1p)
- GIM5 (Gim5p)
- HAP3 (Hap3p)
- HHO1 (histone H1)
- HMT1 (protein-arginine omega-N methyltransferase HMT1)
- HOS2 (histone deacetylase HOS2)
- HSL7 (protein arginine N-methyltransferase)
- HYM1 (Hym1p)
- LEU3 (leucine-responsive transcriptional regulator LEU3)
- MAL13 (transcription factor MAL13)
- MAL33 (transcription factor MAL33)
- MHR1 (mitochondrial 54S ribosomal protein mL67 MHR1)
- MLP2 (Mlp2p)
- MTQ2 (S-adenosylmethionine-dependent methyltransferase)
- NHP10 (Nhp10p)
- NHP6A (high-mobility group nucleosome-binding protein)
- NHP6B (high-mobility group nucleosome-binding protein)
- NPL6 (Npl6p)
- NUP133 (Nup133p)
- NUP53 (FG-nucleoporin NUP53)
- NUP84 (Nup84p)
- OTU1 (ubiquitin-specific protease OTU1)
- PPH21 (phosphoprotein phosphatase 2A catalytic subunit PPH21)
- PPH22 (phosphoprotein phosphatase 2A catalytic subunit PPH22)
- PUF6 (Puf6p)
- RAD59 (Rad59p)
- RSC3 (Rsc3p)
- RSC30 (Rsc30p)
- RSC8 (Rsc8p)
- RSF2 (Rsf2p)
- SAP30 (Sap30p)
- SEF1 (Sef1p)
- SET2 (histone methyltransferase SET2)
- SET3 (histone-binding protein SET3)
- SIF2 (Sif2p)
- SLF1 (Slf1p)
- SLH1 (RNA helicase)
- SNT1 (Snt1p)
- SPP1 (Spp1p)
- SPT4 (transcription elongation factor SPT4)
- STH1 (RSC chromatin remodeling complex ATPase subunit STH1)
- SWD1 (COMPASS subunit protein SWD1)
- SWP82 (Swp82p)
- TPD3 (protein phosphatase 2A structural subunit TPD3)
- VHR2 (Vhr2p)
- YOR302W (uncharacterized protein)
- YPR196W (putative maltose-responsive transcription factor)

Gene list: regulation of cellular macromolecule biosynthetic process (GO:2000112)
